Organism: Sus scrofa
Source: Gene Ontology annotations
Aspect: cellular component
Evidence codes: IEA electronic annotation

Genes annotated directly (1):
- COL27A1: part of, IEA

GO term: collagen type XVII trimer
A collagen homotrimer of alpha1(XVII) chains; type XVII collagen triple helices span the plasma membrane and associate with hemidesmosomes and the basal lamina where they bind laminin.
Identifier: GO:0030937
Parent terms: is a transmembrane collagen trimer; is a protein complex involved in cell-matrix adhesion
